Organism: Rattus norvegicus
Source: miEAA, miRWalk GO mature

microRNAs (1):
rno-miR-132-3p

microRNA set: GO0071359 cellular response to dsrna
